Gene set: Proliferative glomerulonephritis
Species: Homo sapiens
Database: Enrichr library DisGeNET
Set type: genes associated with a disease
Resource: https://www.disgenet.org

Genes (9):
- BCL2 (BCL2 apoptosis regulator)
- CFH (complement factor H)
- HSPA5 (heat shock protein family A (Hsp70) member 5)
- IFNG (interferon gamma)
- CCN2 (cellular communication network factor 2)
- TGFB1I1 (transforming growth factor beta 1 induced transcript 1)
- IGAN1 (IgA nephropathy)
- IL6 (interleukin 6)
- CXCL10 (C-X-C motif chemokine ligand 10)
